Furosemide
Homo sapiens, Harmonizome dataset HMDB Metabolites of Enzymes

A chlorobenzoic acid that is 4-chlorobenzoic acid substituted by a (furan-2-ylmethyl)amino and a sulfamoyl group at position 2 and 5 respectively. It is a diuretic used in the treatment of congestive heart failure. (Chemical Entities of Biological Interest Ontology, CHEBI_47426)

Link: http://www.hmdb.ca/metabolites/HMDB01933
Set type: metabolite
Association: protein-metabolite associations by manual literature curation
Measurement: association by literature curation

Genes (10):
ABCC2, ATP1A1, CA2, PGD, SLC12A1, SLC12A5, SLC22A11, SLC22A5, SLC22A6, SLCO2A1
